Relations of Homo sapiens FGFR3 in MSigDB transcription factor motif sets, through Pathway Commons

FGFR3 has its expression controlled by ESR1; ESRRA; HNF4A; LEF1; NR2F2; PITX2; POU1F1; POU2F1; POU3F2; SOX9; ZBTB14.